Organism: Homo sapiens
Source: Harmonizome dataset GeneRIF Biological Term Annotations
Set type: biological term
Association: gene-biological term associations from literature-supported statements describing functions of genes
Measurement: association by literature curation

Genes (14):
- ATG16L1 (autophagy related 16 like 1)
- CHGA (chromogranin A)
- CXCL8 (C-X-C motif chemokine ligand 8)
- IL17A (interleukin 17A)
- IL19 (interleukin 19)
- IL1RN (interleukin 1 receptor antagonist)
- IL20 (interleukin 20)
- IL22 (interleukin 22)
- IL24 (interleukin 24)
- IL36RN (interleukin 36 receptor antagonist)
- ITGB1 (integrin subunit beta 1)
- MMP3 (matrix metallopeptidase 3)
- SELPLG (selectin P ligand)
- TNF (tumor necrosis factor)

Set: pustulosis
